Organism: Homo sapiens
Source: miEAA, MNDR precursor

microRNAs (6):
hsa-let-7b hsa-let-7c hsa-let-7d hsa-let-7e hsa-let-7g hsa-let-7i

microRNA set: Skin disease
